microRNA set: negative regulation of gene expression
Species: Mus musculus
Database: miEAA, miRPathDB GO Biological process mature

microRNAs (11):
mmu-miR-1948-3p, mmu-miR-3080-3p, mmu-miR-1a-3p, mmu-miR-713, mmu-miR-511-5p, mmu-miR-135a-5p, mmu-miR-206-3p, mmu-miR-2861, mmu-miR-532-5p, mmu-miR-369-5p, mmu-miR-135b-5p
